Organism: Homo sapiens
Source: Human Phenotype Ontology gene annotations

Genes with this phenotype in their diseases (5):
- RAG2 (recombination activating 2): Omenn syndrome (OMIM:603554, 1/1)
- POLD3 (DNA polymerase delta 3, accessory subunit): immunodeficiency 122 (OMIM:620869, 1/1)
- FOXN1 (forkhead box N1): T-cell immunodeficiency with thymic aplasia (ORPHA:83471, occasional)
- DCLRE1C (DNA cross-link repair 1C): Omenn syndrome (OMIM:603554, 1/1)
- RAG1 (recombination activating 1): Omenn syndrome (OMIM:603554, 1/1)

Phenotype: Oligoclonal T cell expansion
The presence of a population of T cells with a restricted T cell receptor (TCR) repertoire derived from a limited number of TCR clones.
Identifier: HP:0031430
Parent terms: is a Abnormal TCR repertoire
